Gene list: Craniofrontonasal Dysplasia
Species: Homo sapiens
Database: Harmonizome dataset DisGeNET Gene-Disease Associations
Link: https://www.disgenet.org/browser/0/1/0/C0220767
Set type: disease
Association: gene-disease associations curated from genetic association studies
Measurement: genetic association by data aggregation from genome-wide association and other genetic association studies

Genes (8):
ALX4, EFNB1, ALX1, EFNA4, ALX3, EDA, PJA1, EPHA1
